Ewings sarcoma
Homo sapiens, Enrichr library DisGeNET

Set type: genes associated with a disease
Resource: https://www.disgenet.org

Genes (351):
ABCB1, ABCC1, ABCC3, ABCC6, ABHD6, ACKR3, ADAMTS4, AKT1, AKT1S1, ALK, APLP2, APOC3, ARHGAP1, ASAH1, ATF1, ATG4B, ATN1, AURKB, AXL, B3GAT1, BBC3, BCAR1, BCL11B, BCL2, BCOR,
BCR, BID, BIRC5, BMI1, CACUL1, CASP8, CAV1, CBL, CCK, CCN3, CCNB3, CCND1, CCND2, CCND3, CD248, CD34, CD38, CD44, CD79A, CD82, CD86, CD99, CDC123, CDC42, CDH11,
CDK4, CDK6, CDKN2A, CDKN2B, CEBPB, CEP41, CHGA, CIC, CIROZ, CIZ1, CKAP4, CNMD, COL11A2, COMMD3-BMI1, CREBBP, CSE1L, CSF1R, CSF3, CTAG1A, CTAG1B, CTNND1, CXCL12, CXCR4, DDIT3, DDX46,
DHX16, DKK1, DKK2, DLEU7, DNER, DPP4, DSPP, DTL, DUX4, E2F3, E2F4, EDNRA, EDNRB, EED, EGR2, EIF4E, EMG1, ENG, ENO2, EPHA2, EPHA3, EPHB2, ERBB2, ERBB4, ERF,
ERG, ETS1, ETV1, ETV4, ETV5, EWSAT1, EWSR1, EYA3, EZH2, EZR, FAP, FAS, FCGRT, FEV, FGF2, FGFR1, FLI1, FLII, FLT3, FN1, FNDC5, FOXC1, FOXM1, FOXO1, FUS,
GAS6, GDE1, GDNF, GGTLC1, GJA1, GLI1, GRB10, GSTK1, GSTM4, H2AX, HDGF, HES1, HIF1A, HLA-A, HLA-B, HLA-C, HNRNPM, HOXD@, HPR, HPRT1, HSPA4, HSPB1, HSPB2, HSPB3, HTC2,
IFNB1, IFNG, IGF1, IGF1R, IGF2, IGFBP3, IGHV1-12, IL15, IL2, IL6, IL6R, IL6ST, ILK, INSR, KCMF1, KCNA5, KDM1A, KDM3A, KIT, KLK3, KRAS, KRT17, KRT20, LGALS3BP, LIAT1,
LIF, LIN28A, LINGO1, LOC102724197, LOX, LRP1, MAK16, MALAT1, MAML3, MAP2K7, MAP3K3, MAPK1, MAPK8, MBD2, MCF2, MDK, MDM2, MDM4, MET, MGST1, MIR107, MIR10B, MIR130B, MIR145, MIR15A,
MIR22, MIR29B1, MIR29B2, MIR301A, MIR30A, MIR31, MIR34A, MIR708, MLH1, MME, MMP1, MRPL41, MS4A1, MSH2, MSH3, MSH6, MTOR, MYC, MYCN, NCAM1, NECTIN2, NEFL, NEFM, NF1, NF2,
NFATC2, NFKBIA, NGF, NME1, NME1-NME2, NME2, NNAT, NPTX2, NPY, NR0B1, NTRK1, NTRK3, OLFM1, OPN1LW, PAG1, PAK1, PAK3, PARP1, PAX3, PAX7, PBK, PCBP4, PDGFRB, PGP, PHF11,
PIK3CA, PIK3CB, PIK3CD, PIK3CG, PIK3R3, PLD2, PLK1, PMAIP1, PNO1, PRF1, PRIMA1, PRKCB, PRKCQ, PRRT2, PTBP1, PTEN, PTK2, PTPN11, PTPN13, PTPRC, PTPRD, RAC1, RASSF1, RASSF2, RB1,
RBM39, RBMS3, REEP5, REST, RITA1, ROR1, RPE65, RUNX3, S100A1, S100B, SATB2, SCG2, SERPINC1, SETD2, SFRP5, SH2D1B, SH2D4B, SIRT1, SLCO6A1, SLFN11, SMARCA5, SMN1, SMN2, SMUG1, SNRPN,
SNURF, SOX2, SP1, SPN, SPRY1, SRP14-DT, SRRM2, SS18, SST, SSX1, STAG2, STAT1, STAT3, STEAP1, STMN1, STRAP, SUZ12, TAF15, TARBP2, TARDBP, TBC1D9, TERT, TGFBR2, THY1, TIPARP,
TMPRSS2, TNC, TNF, TNFRSF10A, TNFRSF10B, TNFSF10, TNNT1, TP53, TP53I3, TP63, TRIP6, TSC1, TSPAN7, UVRAG, VEGFA, WEE1, WNT5A, WRN, WT1, XAGE1A, XAGE1B, XRCC6P5, YAP1, ZNF331, ZNF93,
ZYX
